Gene list: TG(14:1(9Z)/20:3n6/20:3n6)
Species: Homo sapiens
Database: Harmonizome dataset HMDB Metabolites of Enzymes
Link: http://www.hmdb.ca/metabolites/HMDB48149
Set type: metabolite
Association: protein-metabolite associations by manual literature curation
Measurement: association by literature curation

Genes (34):
DGAT1 LIPF PNLIP PLB1 LIPG CEL MGLL CES1 LIPA PNPLA4 SLC27A1 CD36 CPT2 MTTP MOGAT1 APOA5 LIPE PNLIPRP1 PNPLA3 LIPC P4HB APOC3 APOA4 DGAT2 PNLIPRP2
CETP APOB CPT1A APOA1 MOGAT2 MOGAT3 CPT1B LPL APOE
